Organism: Rattus norvegicus
Source: Gene Ontology annotations
Aspect: biological process
Evidence codes: ISO sequence orthology

Genes annotated directly (1):
- Cd55 (CD55 molecule (Cromer blood group)): acts upstream of or within, ISO

Further genes annotated to more specific terms (9):
Cd46l1, Zp3r, Cd46, Trem2, C4bpa, Susd4, C4bpb, Cr1l, Cr2

GO term: regulation of complement activation, classical pathway
Any process that modulates the frequency, rate or extent of the classical pathway of complement activation.
Identifier: GO:0030450
Synonyms: regulation of complement cascade, classical pathway
Parent terms: is a regulation of humoral immune response mediated by circulating immunoglobulin; is a regulation of complement activation
Regulates: regulates complement activation, classical pathway
Child terms with annotated genes: negative regulation of complement activation, classical pathway (8); positive regulation of complement activation, classical pathway (1)
